# MYBR1 binding targets

Organism: Arabidopsis thaliana
Source: Plant Cistrome DAP-seq (O'Malley et al. 2016)
Assay: DAP-seq on PCR-amplified, unmethylated leaf genomic DNA
Peaks: 915
Target rule: peak summit from 1,000 bp upstream to 200 bp downstream of the gene start

Genes with a peak near their start (349):
ABCG32 ACD11 ADG1 ADT6 AGD11 AL4 ARGAH2 ASF1B AT1G02110 AT1G04171 AT1G04425 AT1G04680 AT1G04800 AT1G04810 AT1G04880 AT1G05450 AT1G09870 AT1G13780 AT1G14170 AT1G14180 AT1G18990 AT1G22885 AT1G22960 AT1G26490 AT1G26500
AT1G29240 AT1G30590 AT1G32730 AT1G34418 AT1G35510 AT1G42480 AT1G48450 AT1G48460 AT1G53633 AT1G54410 AT1G54420 AT1G55040 AT1G59835 AT1G62333 AT1G73090 AT1G73602 AT1G74929 AT1G75370 AT1G75388 AT1G76770 AT1G77280 AT1G77620 AT1G78030 AT1G78470 AT1G78930
AT1G80400 AT2G01023 AT2G01250 AT2G03250 AT2G05910 AT2G08986 AT2G10970 AT2G14520 AT2G14710 AT2G14760 AT2G14846 AT2G14860 AT2G15695 AT2G16586 AT2G17020 AT2G17030 AT2G17210 AT2G17540 AT2G17990 AT2G18940 AT2G19220 AT2G19680 AT2G20250 AT2G21430 AT2G25280
AT2G28755 AT2G33255 AT2G33300 AT2G33390 AT2G34186 AT2G34190 AT2G35345 AT2G36560 AT2G37130 AT2G38330 AT2G38480 AT2G38890 AT2G40520 AT2G40650 AT2G40660 AT2G41600 AT2G41610 AT2G42390 AT2G42460 AT2G42900 AT2G43137 AT2G43138 AT2G43235 AT2G44530 AT2G45780
AT2G46375 AT3G01230 AT3G05230 AT3G05610 AT3G09060 AT3G09680 AT3G11100 AT3G12540 AT3G13226 AT3G13228 AT3G13880 AT3G16310 AT3G16750 AT3G16760 AT3G21490 AT3G22421 AT3G23450 AT3G23650 AT3G24230 AT3G24840 AT3G27027 AT3G27570 AT3G32036 AT3G42140 AT3G43520
AT3G44450 AT3G45220 AT3G45230 AT3G45580 AT3G51140 AT3G51440 AT3G56510 AT3G57890 AT3G58250 AT3G59470 AT3G59740 AT3G60340 AT3G61389 AT3G61390 AT3G62710 AT4G00695 AT4G01910 AT4G01915 AT4G01930 AT4G01935 AT4G03480 AT4G04630 AT4G05030 AT4G05040 AT4G05220
AT4G05230 AT4G05460 AT4G07868 AT4G08510 AT4G09130 AT4G11910 AT4G13130 AT4G13690 AT4G15830 AT4G15840 AT4G16470 AT4G16765 AT4G19250 AT4G19980 AT4G20250 AT4G23730 AT4G28740 AT4G34090 AT4G35510 AT4G35610 AT4G38670 AT4G39970 AT5G03660 AT5G04060 AT5G04610
AT5G04690 AT5G05840 AT5G08250 AT5G10340 AT5G11600 AT5G11620 AT5G11820 AT5G12950 AT5G15870 AT5G15880 AT5G19270 AT5G22050 AT5G23027 AT5G23390 AT5G25820 AT5G26690 AT5G26700 AT5G28500 AT5G34780 AT5G34829 AT5G35950 AT5G37280 AT5G37290 AT5G37460 AT5G39200
AT5G39230 AT5G40190 AT5G43710 AT5G44572 AT5G45360 AT5G45790 AT5G46310 AT5G46595 AT5G48360 AT5G48560 AT5G51180 AT5G51740 AT5G55660 AT5G55670 AT5G55855 AT5G56370 AT5G57700 AT5G58740 AT5G58750 AT5G58930 AT5G59210 AT5G59600 AT5G59610 AT5G64600 AT5G66607
AT5G66820 ATCS ATCSLB05 ATRX BASS2 BBX27 BGAL11 BGLU45 BIOF bZIP44 CAB1 CCB3 CCB4 CDC27a CER9 CINV2 CRCK2 CRK3 CRLK1 CYP81K2 CYP96A12 DAR7 DAU2 DCI1 DEG9
DGK4 DRP5A EDS1 EGY1 ERL1 ESP ET2 EXPA8 FdC1 GC6 GL2 GPP1 GRF12 HKL1 HPT1 HVA22J IGPD ILA IMPA-8 IPT9 KAPP KCS15 KCS18 LCR36 LHY
LIP1 LPA66 LUP5 LYM3 MAP1B MAPKKK14 MAPKKK5 MBD02 MDAR1 MIND MIPS1 MIPS3 MIR171c MMD1 MOD1 MYB70 NAC045 NOXY2 NTL8 OASA1 ORA47 ORC5 PAP24 PCAP1 PFK3
PG2 PGR5 PIPK10 PLDALPHA2 PMM PSF2 PUP16 PUX4 QUA3 RAC3 RALFL4 RALFL6 RBL5 RDR2 RECQSIM RHD3 RING1 RKD1 RLK ROPGEF1 RTFL22 SCAR4 SCL30 SDG4 SEN1
SFP1 SLK1 TAP38 TBL7 TED7 TET12 TET14 TI1 TIFY7 TIL1 TPPH TRFL1 TTL TY1 UGD2 UMAMIT1 UMAMIT4 VIM1 VPS25 WAVH2 WOX13 XRN4 XT1 YY1

Family: MYB
Product: myb domain protein r1
GEO sample: GSM1925449
